Disease: optic atrophy
Species: Xenopus tropicalis
Database: Alliance of Genome Resources disease annotations
Description: An optic nerve disease that is characterized the death of the retinal ganglion cell axons that comprise the optic nerve.
Identifier: DOID:5723
Synonyms: atrophy of optic disc
Parent terms: is a optic nerve disease; is a Atrophy
Child terms with annotated genes: deafness-dystonia-optic neuronopathy syndrome (2); infantile cerebellar-retinal degeneration (1); spastic ataxia (11); Warburg micro syndrome (4); mitochondrial DNA depletion syndrome 16B (1); Halperin-Birk syndrome (1); episodic mitochondrial myopathy with optic atrophy and reversible leukoencephalopathy (1); PEHO syndrome (2); X-linked mental retardation Gustavson type (1); childhood-onset dystonia with optic atrophy and basal ganglia abnormalities (2); 3-methylglutaconic aciduria type 3 (1); Behr syndrome (1); Hereditary Optic Atrophies (35)
Evidence codes: IEA electronic annotation

Associated genes (13):
- borcs8 (BLOC-1 related complex subunit 8): implicated via orthology, IEA based on BORCS8 (Hsa)
- cask (calcium/calmodulin-dependent serine protein kinase (MAGUK family)): implicated via orthology, IEA based on CASK (Hsa)
- fdxr (ferredoxin reductase): implicated via orthology, IEA based on ARH1 (Sce)
- mcat (malonyl-CoA-acyl carrier protein transacylase): implicated via orthology, IEA based on MCAT (Hsa)
- mecr (mitochondrial trans-2-enoyl-CoA reductase): implicated via orthology, IEA based on MECR (Hsa)
- opa1 (optic atrophy 1 (autosomal dominant)): implicated via orthology, IEA based on OPA1 (Hsa), Opa1 (Dme), Opa1 (Mmu), opa1 (Dre)
- rpl24 (ribosomal protein L24): implicated via orthology, IEA based on Rpl24 (Mmu)
- sdha (succinate dehydrogenase complex subunit A, flavoprotein (Fp)): implicated via orthology, IEA based on SDHA (Hsa)
- slc44a1 (solute carrier family 44 (choline transporter), member 1): implicated via orthology, IEA based on SLC44A1 (Hsa)
- snf8 (SNF8, ESCRT-II complex subunit): implicated via orthology, IEA based on SNF8 (Hsa)
- ssbp1 (single-stranded DNA binding protein 1, mitochondrial): implicated via orthology, IEA based on SSBP1 (Hsa)
- tbce (tubulin folding cofactor E): implicated via orthology, IEA based on TBCE (Hsa)
- wfs1 (Wolfram syndrome 1 (wolframin)): implicated via orthology, IEA based on WFS1 (Hsa)

Further genes annotated to more specific terms (53):
- fdx2 (ferredoxin 1-like)
- rab18 (RAB18, member RAS oncogene family)
- sod2 (superoxide dismutase 2)
- tbc1d20 (TBC1 domain family member 20)
- parl (presenilin associated, rhomboid-like)
- prpsap1 (phosphoribosyl pyrophosphate synthetase-associated protein 1)
- aco2 (aconitase 2)
- nkx6-2 (NK6 homeobox 2)
- prps1 (phosphoribosyl pyrophosphate synthetase 1)
- afg3l2 (AFG3-like AAA ATPase 2)
- chp1 (calcineurin-like EF-hand protein 1)
- rbmx (RNA binding motif protein X-linked)
- tp53 (tumor protein p53)
- rab3gap2 (RAB3 GTPase activating non-catalytic protein subunit 2)
- tuba4a (tubulin alpha 4a)
- sacs (sacsin molecular chaperone)
- rtn4ip1 (reticulon 4 interacting protein 1)
- tmem126a (transmembrane protein 126A)
- opa3 (optic atrophy 3 (autosomal recessive, with chorea and spastic paraplegia))
- nr2f1 (nuclear receptor subfamily 2 group F member 1)
- timm8b (translocase of inner mitochondrial membrane 8 homolog B)
- dnm1l (dynamin 1-like)
- sec31a (SEC31 homolog A, COPII coat complex component)
- apoa4 (apolipoprotein A4)
- igf1 (insulin like growth factor 1)
- prickle3 (prickle homolog 3)
- znhit3 (zinc finger, HIT-type containing 3)
- LOC105946059 (epoxide hydrolase 1)
- nphp4.2 (nephronophthisis 4, gene 2)
- rpgrip1 (RPGR interacting protein 1)
- sdccag8 (serologically defined colon cancer antigen 8)
- kif1c (kinesin family member 1C)
- nphp1 (nephronophthisis 1 (juvenile))
- coq4 (coenzyme Q4)
- polg2 (polymerase (DNA directed), gamma 2, accessory subunit)
- antxr1 (ANTXR cell adhesion molecule 1)
- yme1l1 (YME1 like 1 ATPase)
- rab3gap1 (RAB3 GTPase activating protein catalytic subunit 1)
- timm8a (translocase of inner mitochondrial membrane 8A)
- cep290 (centrosomal protein 290)
- wdr19 (WD repeat domain 19)
- nphp4 (nephrocystin 4)
- iqcb1 (IQ motif containing B1)
- itf54 (intraflagellar transport 54)
- mtpap (mitochondrial poly(A) polymerase)
- prpsap2 (phosphoribosyl pyrophosphate synthetase-associated protein 2)
- ephx1 (epoxide hydrolase 1, microsomal (xenobiotic))
- vamp1 (vesicle associated membrane protein 1)
- tmem218 (transmembrane protein 218)
- mars2 (methionyl-tRNA synthetase 2, mitochondrial)
- cisd2 (CDGSH iron sulfur domain 2)
- ankfy1 (ankyrin repeat and FYVE domain containing 1)
- XB5816429 (provisional ortholog of mitochondrial trans-2-enoyl-CoA reductase)
